cis-regulatory region sequence-specific DNA binding
Sus scrofa, Gene Ontology annotations

Binding to a specific upstream regulatory DNA sequence (transcription factor recognition sequence or binding site, located in cis relative to the transcription start site (i.e., on the same strand of DNA) of a gene transcribed by some RNA polymerase. Cis-regulatory sites are often referred to as a sequence motifs, enhancers, or silencers.

Identifier: GO:0000987
Parent terms: is a transcription cis-regulatory region binding
Child terms with annotated genes: RNA polymerase II cis-regulatory region sequence-specific DNA binding (935); RNA polymerase III cis-regulatory region sequence-specific DNA binding (7)
Aspect: molecular function
Further genes annotated only to more specific terms: 898
Evidence codes: IBA biological aspect of ancestor; IEA electronic annotation; ISS sequence or structural similarity

Genes annotated directly (8):
- SMAD3 (SMAD family member 3): enables, ISS
- DMRT1 (doublesex and mab-3 related transcription factor 1): enables, IEA; ISS
- HMGB2 (high mobility group box 2): enables, ISS; IEA
- NFE2 (nuclear factor, erythroid 2): contributes to, IEA
- ELL3 (elongation factor for RNA polymerase II 3): enables, IBA; IEA
- SOX9 (SRY-box transcription factor 9): enables, IEA; ISS
- POU5F1 (POU class 5 homeobox 1): enables, IEA; ISS
- SOX11 (SRY-box transcription factor 11): enables, ISS; IEA

Genes annotated directly: enables, IEA (47):
RAD21, HOXD13, TIPARP, EPAS1, E2F8, NR1D2, LHX1, UHRF1, ZNF704, SRF, ARNT, TUG1, SMC3, MIXL1, E2F2, HEY2, IRF4, NKX2-2, TFDP1, YY1, TFAP2B, HOXA13, MSX1, XBP1, MYOD1,
HEY1, IRF7, TWIST1, ZBTB7B, MESP1, ZNF516, E2F1, E2F3, AHR, GATA5, PAX2, NFKB1, HIF1A, MYOG, NFKBIZ, GATA3, ATF2, MTF1, TBX19, GATA1, SOX8, E2F7

Genes annotated directly: enables, IBA (10):
A0A5G2QB68 LOC110258874 FOXN4 FOXN3 ISL2 FOXN2 ELL2 ISL1 JMJD8 ELL
